regulation of male germ cell proliferation
Rattus norvegicus, Gene Ontology annotations

Any process that modulates the frequency, rate or extent of male germ cell proliferation.

Identifier: GO:2000254
Parent terms: is a regulation of germ cell proliferation
Regulates: regulates male germ cell proliferation
Child terms with annotated genes: negative regulation of male germ cell proliferation (4); positive regulation of male germ cell proliferation (3)
Aspect: biological process
Evidence codes: ISO sequence orthology; ISS sequence or structural similarity

Genes annotated directly (1):
- Rspo1 (R-spondin 1): acts upstream of or within, ISO

Shown not to apply (1):
- Rhbdd1 (rhomboid domain containing 1): involved in, ISS; ISO

Further genes annotated to more specific terms (7):
- Cib1 (calcium and integrin binding 1)
- Hpgds (hematopoietic prostaglandin D synthase)
- Il18 (interleukin 18)
- Prdx4 (peroxiredoxin 4)
- Ptgdr2 (prostaglandin D2 receptor 2)
- Ptgds (prostaglandin D2 synthase)
- Src (SRC proto-oncogene, non-receptor tyrosine kinase)
